Organism: Homo sapiens
Source: miEAA, miRPathDB GO Biological process mature

microRNAs (4):
hsa-miR-363-3p, hsa-miR-9-5p, hsa-miR-206, hsa-miR-132-3p

microRNA set: lymphoid progenitor cell differentiation
